CAMTA1 human tf ARCHS4 coexpression
Homo sapiens, Enrichr library ARCHS4 TFs Coexp

Set type: genes whose expression correlates most with the named gene across public RNA-seq samples
Resource: http://amp.pharm.mssm.edu/archs4

Genes (299):
RALYL, RP11-382A20.3, INA, NOS1AP, STX1B, SLC8A2, CAMK2B, RTN4, ELAVL4, CLIP3, TSPAN7, APLP1, ATP9A, UBE2V2, NSG2, SRCIN1, CALM1, TTLL7, STMN2, ELAVL3, TAFA5, RUFY3, PGRMC1, SEPTIN3, GRIN2A,
RIMS3, ENO2, RAB6B, INPP5F, KIF21A, CELF4, RIMS1, RAB3A, ARHGEF9, CACNG8, GABARAPL2, PTPRD, PHF24, STMN1, SCN8A, CCDC184, FAIM2, ELAVL2, PAK5, VSNL1, RBFOX1, ASTN1, NOVA1, PNMA2, LHFPL4,
ADAM23, KIAA0408, CTNND2, COX7C, STMN4, FAM131B, TMEM59L, MAPK10, JPH4, KCNC2, SYT11, SHC3, GAP43, IDS, CLVS2, NDUFS5, STXBP1, TMEM178B, CACNB4, PIANP, CAMK2N1, ATL1, CDK5R1, PCLO, NDUFC1,
KCNT1, ATP8A2, ADCY1, ZNF365, NRXN3, SVOP, SLC12A5, EPB41L1, SYN2, B4GAT1, TCEAL6, SCN2A, CNKSR2, BRSK1, RAB3C, TMSB15A, KIAA1549L, ATP2B2, LSAMP, SYP, KCNA2, RUNDC3B, FEZ1, AJAP1, ANK3,
NTRK3, CHST1, SCAMP5, APBA1, SERF1B, SCN3A, KIF5C, MRPS21, DYNC1I1, PHYHIP, PRRT2, HPCAL4, PNMA8B, PEBP1, CAMK2A, ZNF385D, GABBR2, NRXN2, TRIM2, GABRG2, NEFL, KCNJ9, APBB1, TMOD2, RBX1,
HECW1, MAP1A, SLC24A2, SV2B, DOCK3, TMA7, KIF1A, FRRS1L, SYN1, SNAP91, SLC17A7, NALF1, MLLT11, FBLL1, PET100, DNM3, NYAP1, PSD3, OLFM1, BRSK2, BEX4, COXFA4, REEP1, NDUFA3, PNMA8A,
DIRAS2, ANKS1B, DCLK1, NFASC, MAP1B, TUBA1A, NDRG4, XKR4, BEX2, PPP2R2B, GPC2, ATP1B2, CADM2, TCEAL5, SRRM3, LMO4, CEND1, CDK5R2, SRP14, SELENOW, UNC13A, TMEM178A, RPH3A, ATP5PF, CELF5,
UCHL1, KIF3C, JAKMIP3, VAMP2, GRM5, ATP1A3, DLG2, RTN3, PBX1, UBE2QL1, DLGAP1, CSRNP3, BEX1, OPCML, ST8SIA3, LONRF2, DNAJC6, SYT3, KCNA1, PGM2L1, FUT9, C11orf87, CPLX1, ATP2B3, ZC2HC1A,
BMERB1, SNAP25, ATCAY, ARL3, CHN1, ANK2, NDUFB4, GALNT17, NAP1L2, DPYSL2, DISP2, DYNLT2B, SAMD14, GABRA1, KIF1B, NCAM1, SCN2B, CTNNA2, DPP6, BSN, SRGAP3, RUNDC3A, KIF3A, NMNAT2, TAGLN3,
UQCR10, SYNGR1, MYT1L, TPPP, ARNT2, MTURN, GRIA2, SLC6A17, STOX2, TCEAL2, SEZ6L2, B3GAT1, GET1, GNG3, KALRN, BSCL2, ADAM22, RP5-1187M17.10, TUBB4A, NACAD, TTBK1, RP3-403A15.5, TMEM35A, COX7A2, KAZN,
NAPB, CRMP1, CADM3, SULT4A1, MAP6, SCN3B, PTPRT, ABI2, HSPA12A, PEX5L, MAPT, DNM1, GNAO1, ZCCHC17, KIF5A, PPP2R2C, WASF3, ATP5MK, MAP2, CACNG7, PPFIA2, SLC22A17, SLITRK1, YWHAH, PGBD5,
FAXC, TIMM8B, NTM, BASP1, SYT1, MAPK8IP2, SGIP1, CPLX2, RCAN2, ATP5MJ, PRKAR1B, PREPL, NCDN, CA11, CHL1, NDUFA6, RTN1, MAPRE3, UBL5, TMEM130, PAK3, SV2A, GABRB3, KCNQ2
